Organism: Sus scrofa
Source: Gene Ontology annotations
Aspect: biological process
Evidence codes: IEA electronic annotation

Genes annotated directly (1):
- CLEC7A (C-type lectin domain containing 7A): involved in, IEA

Further genes annotated to more specific terms (7):
ELSPBP1, BSPH1, MAP3K13, SIRT2, BNC1, BSP1, ADAM7

GO term: positive regulation of cell maturation
Any process that activates or increases the frequency, rate or extent of cell maturation.
Identifier: GO:1903431
Synonyms: up regulation of cell maturation; up-regulation of cell maturation; upregulation of cell maturation
Parent terms: is a positive regulation of cell development; is a regulation of cell maturation
Regulates: positively regulates cell maturation
Child terms with annotated genes: positive regulation of neuron maturation (1); positive regulation of oocyte maturation (2); positive regulation of sperm capacitation (4)
